MPO Gene-Phenotype Associations
Organism: Mus musculus (genes given as human orthologs)
Source: Harmonizome
observed phenotypes of transgenic mice collected from mouse phenotyping studies

## abnormal circulating c-reactive protein level
deviation from the normal levels of the plasma protein that circulates in increased amounts during inflammation or after tissue damage and binds to phosphocholine expressed on the surface of dead or dying cells, including all types of pneumococci, in order to activate the complement system via the C1Q complex (Mammalian Phenotype Ontology, MP_0010212)
Genes: CRP

## decreased circulating carnitine level
lower than normal blood concentration of this quaternary ammonium amino acid derivative involved in transport of fatty acids across the mitochondrial membrane (Mammalian Phenotype Ontology, MP_0003978)
Genes: ACADS, HADHA, SLC22A5, CLTRN

## abnormal carotid body morphology
any structural anomaly of a small epithelioid structure consisting of a small cluster of chemoreceptive and supporting cells located near the bifurcation of the common carotid artery that serves as a chemoreceptive organ that senses the pH, carbon dioxide, and oxygen concentrations in the blood and plays a crucial role in their homeostatic control (Mammalian Phenotype Ontology, MP_0003437)
Genes: EGLN3, PHOX2B, SDHD

## long toenails
increased length of the toenails (Mammalian Phenotype Ontology, MP_0000583)
Genes: DSG4, EGFR, HR, L1CAM, MSX2

## abnormal anterior corticospinal tract morphology
any structural anomaly of the small bundle of corticospinal motor fibers that do not cross the midline at the pyramidal decussation and descend into the anterior funiculus of the spinal cord; the anterior corticospinal tract controls central axial and girdle muscles (Mammalian Phenotype Ontology, MP_0009682)
Genes: ANK2, BHLHE22

## absent cerebellar granule cells
absence of the small neurons of the granule cell layer that send parallel fibers to the upper molecular layer, where they synapse with Purkinje cell dendrites (Mammalian Phenotype Ontology, MP_0009958)
Genes: RORA

## abnormal lung endothelial cell physiology
any functional anomaly of the squamous cells forming the lining of the pulmonary vasculature (Mammalian Phenotype Ontology, MP_0011131)
Genes: CAV1, CTTN, DCBLD2, ID1, PECAM1, PSEN2

## ascending aorta aneurysm
a protruding sac formed by the dilation of the wall of the of the part of the aorta that arises from the base of the left ventricle and extends upward to the aortic arch, resulting from a weakening of the vessel wall (Mammalian Phenotype Ontology, MP_0010661)
Genes: EFEMP2, FBN1, TGFBR1, TGFBR2

## abnormal uterine spiral artery morphology
any structural anomaly of the corkscrew-like arteries in premenstrual or progestational endometrium; uterine spiral arteries play a vital role in supplying nutrients to the placenta and fetus, and are thus remodeled into highly dilated inelastic vessels by the action of invading trophoblast (physiological change) (Mammalian Phenotype Ontology, MP_0012726)
Genes: TYROBP

## decreased total lung capacity
reduced volume of air contained in the lungs at the end of maximal inspiration (Mammalian Phenotype Ontology, MP_0010938)
Genes: SFTPB

## decreased thoracic vertebrae number
reduced number of the thirteen bony segments of the spine located anterior to the lumbar vertebrae and posterior to the cervical vertebrae (Mammalian Phenotype Ontology, MP_0004648)
Genes: KAT6A, MLLT3, PPP5C, WNT3A, ZC3HC1

## increased anterior commissure size
enlarged round bundle of nerve fibers that crosses the midline of the brain near the anterior limit of the third ventricle (Mammalian Phenotype Ontology, MP_0008228)
Genes: SEMA3B

## decreased diastolic filling velocity
reduction in the rate of fluid inflow to the heart during diastole compared to controls; usually measured in the left ventricle; altered filling velocity often contributes to various cardiovascular disorders (Mammalian Phenotype Ontology, MP_0004011)
Genes: COX6A2, TTN, XIRP2

## abnormal cochlear endolymph ionic homeostasis
anomaly in the state of equilibrium in the cochlear endolymph with respect to charged molecules; cochlear endolymph is not only an unusual extracellular fluid for its high potassium ion and low sodium ion concentration but also for its low calcium ion concentration, high HCO3- concentration and low protein content (Mammalian Phenotype Ontology, MP_0006403)
Genes: GJB6, KCNJ10, SLC26A4

## abnormal otic ganglion morphology
any structural anomaly of the ganglion that supplies nerve fibers to the parotid gland (Mammalian Phenotype Ontology, MP_0008315)
Genes: GFRA1, NRTN, PHOX2A

## increased circulating interleukin-16 level
increase in the amount in the blood of a cytokine produced by activated T-cells that stimulates the migration of CD4-positive lymphocytes and monocytes (Mammalian Phenotype Ontology, MP_0008632)
Genes: SLAMF6

## absent purkinje cell layer
there is no evidence of the cell layer that lies just underneath the molecular layer of the cerebellar cortex, normally containing the neuronal cell bodies of the Purkinje cells arranged side by side in a single layer, and candelabrum interneurons vertically oriented between the Purkinje cells (Mammalian Phenotype Ontology, MP_0009718)
Genes: LMNB2

## decreased classified tumor incidence
less than the expected number of tumors with a specific classification type in a given population in a given time period (Mammalian Phenotype Ontology, MP_0010283)
Genes: CDKN1A, FOXN1

## abnormal subiculum morphology
any structural anomaly of the transitional zone between the parahippocampal gyrus and the Ammon gyrus (Mammalian Phenotype Ontology, MP_0008287)
Genes: NR2E1

## retinal ischemia
Genes: AQP4, CBS, DMD

## increased urinary bladder carcinoma incidence
greater than the expected number of a malignant neoplasm of the urinary bladder, arising from epithelial cells, occurring in a specific population in a given time period (Mammalian Phenotype Ontology, MP_0009550)
Genes: AHR, HTATIP2

## abnormal naive b cell morphology
any structural anomaly of a mature B cell which has not yet been activated by antigen (Mammalian Phenotype Ontology, MP_0008184)
Genes: IKZF3

## abnormal gamma-delta t cell differentiation
atypical production of or inability to produce gamma-delta T cells, and/or accumulation of gamma-delta T cell precursors (Mammalian Phenotype Ontology, MP_0008356)
Genes: CD247, IL2RG, IL7R, JAG2, LAT, RAG2

## abnormal submandibular gland physiology
any functional anomaly of either of the large major salivary glands situated beneath the mandible (Mammalian Phenotype Ontology, MP_0013300)
Genes: CHRM3, TRPC1

## decreased susceptibility to type iii hypersensitivity reaction
less likelihood of or resistance to developing tissue injury mediated by immune complexes; generally involves immune complexes formed in the blood via Abs encountering circulating Ag; Ag-Ab complexes then deposit in tissues (especially blood vessels and glomeruli), induce complement activation, and result in tissue injury (Mammalian Phenotype Ontology, MP_0005614)
Genes: CCL3L3, CCR1

## oral atresia
congenital blockage, fusion, or absence of the normal opening of the oral cavity (Mammalian Phenotype Ontology, MP_0009576)
Genes: KDF1, RIPK4, SFN

## small prostate gland anterior lobe
reduced size of the rodent prostate lobe that appears as a thin tubular structure, attached to the lesser curvature of the paired seminal vesicles (Mammalian Phenotype Ontology, MP_0000664)
Genes: AHR, FKBP4, HOXA10, LHCGR, NKX3-1, SRD5A2

## lung epithelium hyperplasia
overdevelopment or increased size, usually due an increased number of cells in the epithelial layer of the lung (Mammalian Phenotype Ontology, MP_0010945)
Genes: BRAF, ERRFI1, KRAS, SAV1

## abnormal bradykinin level
abnormal concentration of a potent, short-lived vasoactive peptide that causes arteriolar dilation and increased capillary permeability (Mammalian Phenotype Ontology, MP_0009812)
Genes: VAV2, VAV3

## cleft primary palate
Genes: DLX5, HAND2

